Organism: Saccharomyces cerevisiae
Source: YeastEnrichr library GO Biological Process 2018
Set type: genes annotated to a Gene Ontology biological process

Genes (13):
PAN3 PKH2 TPK2 PBP1 PKH1 CAF20 CDC39 DHH1 TPK3 BCY1 RAS2 PKC1 TPK1

Gene set: regulation of cytoplasmic mRNA processing body assembly (GO:0010603)
